glycerol catabolic process
Candida albicans SC5314, Gene Ontology annotations

The chemical reactions and pathways resulting in the breakdown of glycerol, 1,2,3-propanetriol, a sweet, hygroscopic, viscous liquid, widely distributed in nature as a constituent of many lipids.

Identifier: GO:0019563
Synonyms: glycerol breakdown; glycerol catabolism; glycerol degradation
Parent terms: is a glycerol metabolic process; is a alditol catabolic process
Aspect: biological process
Evidence codes: IBA biological aspect of ancestor

Genes annotated directly (2):
- DAK2 (dihydroxyacetone kinase): involved in, IBA
- TPI1 (triose-phosphate isomerase): involved in, IBA
